# mmu-miR-98-5p

Organism: Mus musculus
Source: Enrichr library miRTarBase 2017
Set type: experimentally supported targets of a microRNA
Resource: http://mirtarbase.mbc.nctu.edu.tw/

Genes (15):
Wnt1, Fbxl14, Nf2, Msi2, Gnl3l, Atp2b2, Armc2, Acvr1b, Anapc2, ZNF444, Meis2, Ifnar1, Nup214, Mmp11, Il6
